15705876-TableS2
Homo sapiens, Harmonizome dataset GeneSigDB Published Gene Signatures

Study: PMID:15705876
Link: http://genesigdb.org/genesigdb/signaturedetail.jsp?signatureId=15705876-TableS2
Set type: PubMedID
Association: gene-PubMedID associations by PubMedID of publication reporting gene signature
Measurement: association by data aggregation

Genes (36):
RELA TRIM22 THBS2 ACY1 PTBP1 ELF2 CD40 MYD88 KPNB1 MAPRE1 E2F3 ITGA4 AIF1 VAV1 BCAT2 CRKL MAPK14 CD74 ZBTB14 EGR1 MKI67 ITGB5 RAD52 BARD1 CDKN2D
UCK2 IFI6 TGFBR3 CKS1B CDC123 EDN2 HLA-DRA RAD23A NCK1 RFC4 ATF1
